Organism: Homo sapiens
Source: ChEA3 tissue library, colon
Content: genes co-expressed with the factor in samples of this tissue

Co-expressed genes (300):
AIFM3, OSBPL7, MPST, C6orf136, PIGZ, HSD11B2, DQX1, MIGA2, GPT, CES3, INPP5J, KLC4, HDHD3, TRPM4, MCRIP2, CC2D1A, BICDL2, CKMT1B, STAP2, BDH1, COX5A, RAPGEFL1, EPS8L3, SPMIP4, PGAP3,
CYP4F12, ADH1C, TST, DHRS11, TTC38, PLEKHJ1, HNF1B, URAD, MAMDC4, NHERF4, SH2B1, EYA2, SHROOM1, ECHDC2, TPRN, ACADS, SLC39A5, IMPA2, FHIP1B, EPHA10, PRKAB1, COXFA4L3, ACADVL, NGEF, ME3,
BAIAP2L2, VIPR1, TMC4, CWH43, D2HGDH, ABR, GRTP1, ANO7, ETHE1, AMN, ATG4D, PRR15, LDHD, LLGL2, SLC67A1, IL17RE, PROM2, NDUFV1, HADH, CRACR2B, ERN2, CMBL, FXYD3, LGALS9C, MOGAT2,
CHCHD10, PPP1R16A, CHAD, NOXA1, MTMR11, EPHX2, CA12, TMEM184A, CEBPA, PLCD1, ASL, HSBP1L1, PPP1R14D, MIR1199, CLCN2, GBA2, CKMT1A, SH3GLB2, SPHK2, ACAD10, CRYL1, TMEM54, CBLC, ESRP2, CCHCR1,
ELF3, MICALL2, SLC6A7, NDUFA10, SGK2, DECR1, ABO, TMEM82, CHP2, TJP3, ROGDI, CLDN3, ANO9, SRI, PPP1R1B, ARHGAP44, PTK6, PKIB, ENTPD5, AJM1, SULT1A1, PLEKHG6, COQ4, EPS8L2, ALAD,
ADH6, FAM234A, LPCAT3, PXMP2, MAST2, NEK3, SERINC2, EXD3, HOXB5, PHYKPL, ACO2, COQ9, ACSF2, FCGRT, SIRT3, TCEA3, LGALS4, SLC22A5, SNORC, ACSS2, HSD17B8, LGALS9, VDR, RILP, CISD3,
SUCLG2, USP2, TMEM125, SLC33A2, HOXA5, ABHD11, RASSF7, COX5B, MGLL, SLC17A4, AC009014.3, SULT1A2, FUT3, GDPD3, TTLL6, PGM1, MYL5, PWWP2B, HMGCS2, SLC23A3, EXOC3, ABCC3, MVP, TMEM141, SACK1E,
GORASP1, NEU4, PRSS8, INAVA, GPR15LG, IGSF9, FUT6, SELENBP1, SH3RF2, VSIG2, EPN3, ZFYVE27, OVOL2, MRPS25, MPND, CPTP, MOCS1, KLF5, CAPN5, PRR5L, EIF4EBP3, NT5C, FCSK, AGFG2, MOGAT3,
ZNF789, DDT, NADSYN1, PMM1, FAM3A, BLOC1S1, MGST3, NIT1, CDHR1, CLDN7, ADCY6, PTGDR, GSTK1, QTRT1, ARHGEF16, MMP28, CAMSAP3, HOOK2, ASB13, IHH, ULK3, ENGASE, PADI2, RAB40C, ZNF575,
ENTPD6, TP53I3, OTOP2, MAPK3, USH1C, ECH1, SCAP, TRIM3, SCNN1A, SPIRE2, HACL2, ANO10, NR1I2, ESRRA, MKRN1, NDUFS2, ZG16, SCAMP2, RER1, DNPEP, TRPT1, TMCO4, GATA6, ZBTB7B, TNK1,
SLC67A1-AS, SLC35D2, PLEKHA6, COMTD1, NDUFA1, TNFRSF14, CASP6, ATP2C2, PRR13, TPCN1, NDUFS3, UQCRFS1, VILL, SEMA6A, POU2AF3, ATP5MC1, CNKSR1, DNAJC4, AK3, CAMK2N1, AZIN2, MLXIP, KLK1, NR1H3, RDH5,
ADTRP, ACBD4, EDN2, FABP1, CNPPD1, RNPEP, MYO15B, ISX, ZFAND2B, RP11-644F5.10, VAV3, TMEM37, FBLIM1, SPATA2, COA3, PPP1R14C, ARRDC1, HMGCL, SLC51A, TTC22, CPT2, PEX11A, SPACA4, C1orf226, ANKRD9

Transcription factor: YBX2 (Y-box binding protein 2)
